Organism: Rattus norvegicus
Source: Rat Genome Database disease ontology annotations
Evidence codes: ISO sequence orthology

Genes annotated directly (1):
- Gle1 (GLE1 RNA export mediator): ISO from OMIM; ISO from ClinVar PMID:16892327; ISO from CTD PMID:18204449

Disease: lethal congenital contracture syndrome 1
A lethal congenital contracture syndrome that has material basis in homozygous or compound heterozygous mutation in the mRNA export mediator the GLE1 gene on chromosome 9q34.
Identifier: DOID:0060559
Synonyms: LCCS; LCCS1; lethal autosomal recessive syndrome of multiple congenital contractures; LETHAL CONGENITAL CONTRACTURAL SYNDROME FINNISH TYPE; multiple contracture syndrome, Finnish type
Parent terms: is a lethal congenital contracture syndrome
